Organism: Mus musculus
Source: miEAA, GO Annotations indirect mature

microRNAs (30):
mmu-let-7b-5p, mmu-miR-124-3p, mmu-miR-130b-3p, mmu-miR-139-5p, mmu-miR-148a-3p, mmu-miR-149-5p, mmu-miR-17-5p, mmu-miR-181a-5p, mmu-miR-181b-5p, mmu-miR-1912-3p, mmu-miR-1934-5p, mmu-miR-1971, mmu-miR-1981-5p, mmu-miR-199a-5p, mmu-miR-19b-3p, mmu-miR-29b-2-5p, mmu-miR-3092-3p, mmu-miR-3105-5p, mmu-miR-3110-5p, mmu-miR-324-3p, mmu-miR-335-3p, mmu-miR-340-5p, mmu-miR-425-5p, mmu-miR-5125, mmu-miR-5135,
mmu-miR-541-5p, mmu-miR-696, mmu-miR-758-3p, mmu-miR-7b-5p, mmu-miR-9-5p

microRNA set: negative regulation of phagocytosis (GO:0050765)
